Organism: Homo sapiens
Source: GeneSigDB
Tissue: Breast
Study organism: Human
Platform: affy_U133Plus2
Source paper: PMID 17638893, SuppTable51

Genes (71):
PRDX1, DDIT3, HRAS, RAP1A, ANAPC4, ANAPC2, CDC42, CUL2, POLR3D, KAT2B, PA2G4, RAB4B, CDKN2A, PPBP, ANAPC11, NRP1, ANAPC5, TP53BP2, RHOG, SKP2, TGFA, GPS2, ING4, PDS5B, EP300,
HDGF, NRAS, CDKN1A, SPHK1, CD70, CKS2, DCTN2, CDT1, CDC25B, TUSC2, IRS2, SASS6, GPS1, NUDC, EREG, BAP1, HOXC10, IGFBP4, INSIG1, S100A11, CDK2, GFER, PHB1, ZPR1, IL15,
DHPS, FOSL1, CHMP1A, TRIAP1, PGF, IL15RA, ATR, SERTAD1, S100A6, SART1, NCK2, PCNA, SMARCB1, CAPNS1, PCBP4, TXNL4B, CDK4, CDC34, EGFR, PIN1, MAD2L2

Signature: Breast_Larsson07_71genes
Supplementary table 5.Translationally regulated cell cycle related genes
